Organism: Homo sapiens
Source: CellMarker 2.0
Tissue: Ovary
Condition: Ovarian Cancer

Marker genes (2):
- CD80 (CD80 molecule): experiment (PMID 34745121)
- IL1B (interleukin 1 beta): experiment (PMID 34745121)

Cell type: M1 macrophage, Ovary, Ovarian Cancer
Cell Ontology: CL:0000863
Papers: Comprehensive Analyses Identify APOBEC3A as a Genomic Instability-Associated Immune Prognostic Biomarker in Ovarian Cancer. Frontiers in immunology 2021 (PMID 34745121)
